PMC8851282-mmc2.xlsx-abt up-Gene Name
Homo sapiens, Enrichr library Rummagene signatures

Study: PMC8851282
Set type: gene sets mined from supplementary tables of open-access papers
Resource: https://rummagene.com/

Labelled up (695):
MRPL52, MAGED2, HEG1, TLN1, RAB8A, CALR, LLPH, PSME2, MRPS24, HP, RPL7A, SEC61B, MRPL43, SNRPG, MKLN1, EIF3I, NR1H3, MRPS25, NOP10, RPL5, TCEAL8, LOX, RAMACL, RPS20, TNFAIP6,
GAS6, SF1, ATP5PD, NR4A2, CSNK2A3, KLHDC2, NEDD4, CHODL, MLF2, ATP6V1B2, DPYSL3, ATP5MF, EEF1G, TIPRL, UROD, PRMT1, LGMN, NPEPPS, IFNGR1, HSP90B2P, RRAD, LYSMD2, DBI, IAH1, PITPNA,
BNIP3L, DPH3P1, P4HA2, SLC29A1, STEAP4, TAX1BP3, RPLP1, RAC1, BCKDK, LGALS1, TMEM14C, PHF11, FAM111A, KDELR1, BUB3, MMP3, S100A4, GET4, PABPC1, TCF25, ATXN7L3B, PPP1CC, NIP7, ARHGAP24, GBP4,
SDF2L1, EIF3E, SEC61A1, DNAJB11, REXO2, CCL2, ZNF32, C4B_2, GPX1, EIF5B, AIG1, RAB2A, HNRNPF, SLC25A4, HDGF, CERS2, MYL9, CFDP1, WWTR1, PFDN5, ANKRD17, TMEM100, CSRP1, TTYH2, SLC43A3,
CBR1, ZYX, AHCYL2, CCDC47, THBS2, SNRPGP15, RPS26P11, IL1R2, CYGB, MSRB1, EIF1AD, EIF5AL1, TPI1, EID1, TOX4, GSTM3, MT2A, CXCL10, HINT1, SH3GLB1, TALDO1, STARD7, SUCLG1, ANG, USO1,
SRM, MT1X, NOP56, MRPL27, MRPL12, FXYD6P3, ACTN1, HSD17B12, COX7A2L, CCT2, NDUFC2, TIMM13, PDLIM2, RAB34, PIK3R1, ADGRD1, ANGPTL7, VCAN, COL4A1, RPL12, IGFBP7, USE1, C4B, YBX3, VIM,
RAB11A, SLC25A5, DTNBP1, DES, RASSF3, CCL11, DLGAP4, HYPK, APIP, SMAD7, ELN, BOLA2B, NMB, CLMP, GGNBP2, RAB5C, CD302, TF, CHMP2B, CRIP1, NRBP1, HNRNPAB, ZNHIT1, MZT2B, IFITM2,
PRDX4, RAMAC, NDUFB5, NDUFAF3, CDC42, CSNK2A1, TNFRSF12A, MRFAP1L1, TSN, TSPAN4, RILPL1, ARID5A, NDN, PLEKHJ1, SLC10A6, PLAC8, NFYC, HK2, CKB, NUDT4, MICOS13, SOCS3, CRIP2, SNED1, RNF10,
TMEM14EP, SMS, IGFBP4, EIF3H, CAMK2N1, GCLM, LGI2, SMARCE1, ATF1, EEF1A1, CILP, WAPL, ARCN1, COL1A1, IQGAP1, NCBP2, DMKN, NDUFC2-KCTD14, UBXN1, SNX21, TPPP3, TSC22D3, PDCL, CCN5, DNAJC3,
LOXL1, BTG2, JAK1, RELA, RPSA, SOCS2, RPLP0P6, THBS4, RPL13A, GADD45A, LYAR, EHD4, RPL10A, HAS1, ARRDC3, SULF2, RPL39, ATF3, TGFBR1, RPL18, RPL23, ELK4, OSTC, GAPDH, TUBB6,
ADIPOR1, SRXN1, PTTG1IP, SFRP1, TGFB1, PLEC, RPL4, NBL1, GLUD2, UXS1, CKAP4, SRP9, SNX6, ATP5MC1, HTRA3, B2M, ELF1, DYNLL1, EHBP1L1, COPS6, PENK, AKIRIN2, SMPDL3A, CCL7, SCARB2,
COMMD8, HPRT1, IFITM3, LRP1, GBP7, NUCLEOLIN, ADH1A, ZEB1, TP53, IER3, TUBA1A, LOXL2, ANP32CP, SSB, PSMA1, CCSER2, SSR4, TGFBR2, ATG5, RPL36AL, PEA15, MGP, MYDGF, LDHA, CHRDL1,
SEC22B, FAU, TXN, ELF2, EMB, SF3B4, BGN, EMP2, CAPRIN1, CCL13, DPH3, SLC25A3, S100A13, TUBB2B, ATF5, SLBP, DENND5B, POSTN, RPS4X, TAF10, LAMTOR2, CXCL12, PACSIN2, PTGIS, THBS1,
KIF2A, ATP5MJ, BCL3, CPE, CDC42SE1, ANAPC11, XBP1, SOD1, NNMT, RAMP1, ISG15, CLNS1A, MYD88, SEC11C, PABPC3, KLF13, LIFR, CRTC2, MAP4K4, TMEM258, DAG1, FNDC1, LBP, MPC2, UBE2S,
RPL29, SP100, TPST1, DDTL, NUDCD3, COL4A2, GEMIN7, ATP5F1D, C3, TINAGL1, ACVRL1, SNX3, NFKBIA, PSMB7, ACADM, PDIA6, LPAR1, RHOB, PTP4A2, RPL6, SOD3, RPS11, CSNK2B, CHMP3, MRFAP1,
RSRP1, TIMP1, CHP1, CCT8, RPL30, SAT1, TPT1P8, FKBP8, EIF2S3, PCF11, RPS13, BHLHE40, RCAN1, RHOG, APOD, PSMB5, TMBIM4, SERPINH1, ADAMTS1, MACF1, ATP5MC2, CCL19, OSMR, STX7, DDX24,
TCP11L2, CCND3, MRPS16, PSMD11, GMFB, RPSA2, TM9SF2, TMEM248, EGR2, PROCR, IER2, ANP32A, MT-ND5, TPT1, TRIB1, ZFP36, IL6, DAP, EPC2, C1QBP, UFM1, SPG21, EIF3B, ADM, UBA52,
SETSIP, C4A, LGALS3BP, FTH1, GLUD1, RPS24, RPLP0, COPS4, SSR2, CTSV, MAP7D1, VPS4A, S100A6, MOB3C, RPS12, SEC61G, ADH1B, TMEM176A, VMP1, RSRC1, MTRES1, RAB9A, GDI2, BIRC6, FGFR1OP2,
PTX3, EEF1A1P5, P3H3, COL6A3, LGALS3, BCLAF1, PHLDA3, RNF103-CHMP3, RPS25, SH3BP5, CXCL2, CXCL13, NSG1, ADH1C, PAK2, NOX4, RPL7, TIMP4, RPL21, GDA, TM4SF1, TMEM14DP, CCAR1, LY6E, CXCL14,
RND1, NDRG1, CTHRC1, NPC2, CDK4, PSMC4, TMEM242, AURKAIP1, RPS7, HDAC2, TUBB, DDX21, EHD1, YTHDF2, RPL28, MBTD1, LMAN2, RPL11, EEF1D, RPS27A, PDIA4, RPL19, IFT20, CRLF1, LITAF,
SFRP4, CD47, U2AF2, ARPC1B, CD44, KRTCAP2, RPS6, SCN1B, SERPINE2, R3HDM4, UBE2F, DDB1, FXYD5, TSLP, RPS2, NPR1, ALDH1A2, FAM220A, CHMP6, ESD, PRG4, DYNLRB1, PIM1, CTSL, RPL26L1,
CTSD, RPS15A, PKIG, JUND, PRKACB, TLE5, ALDOA, HSPA5, PLA1A, EEA1, UQCRQ, HDLBP, RPS26, SPAG7, HSD11B1, CFL1, GIGYF2, PHB2, PSMD9, RALY, MZT2A, PPIC, MIEN1, MACROH2A1, DAB2IP,
S100A16, GABARAPL1, NTRK2, SET, ATP5F1A, PPP1R14B, ID3, CDK11B, NCBP2L, TXNIP, RPS3, MICOS10-NBL1, MGAT2, BAD, SAV1, RPL32, RPL8, SIRPA, BAG6, NME1, TPM2, TYMS, SURF4, CIBAR1, CISD2,
IL17RA, SERPINA3, EIF5A, MXD4, ANXA7, LMNA, CCT5, EIF4A3, PEBP1, BOLA2, CCL8, MEST, FDX2, TMBIM1, DDT, TOMM5, RPL36A, TUBA1B, MFAP1, RNASE4, RPL26, VCF1, CCNI, EED, CALU,
COL18A1, PCBP1, CAPZB, FXYD6, GPX3, PNRC1, GRN, EEF1B2, ANGPTL4, AKR1B1, FAM220BP, SOX4, HSP90B1, AFF4, STX12, HARS1, SERPINE1, PHB1, NUDT9, DPY30, SAE1, SERF2, SOD2, FKBP4, AARS1,
TMEM14B, ARPC3, TMEM176B, KLF4, CD151, CIB1, RRAS, PRRX2, RER1, CANX, RPL35A, PPIA, MTCH1, GPX4, PFDN1, PIM3, TNRC6B, EEF2, RPS6KA3, TEN1, UQCRB, SERTAD1, IFNGR2, RPL23A, RING1,
CZIB, RPS10, TGFB2, LCN2, LTBR, MT-ND2, S100A10, FAM43A, BAIAP2, PRAF2, SRPX, CRELD2, GABARAPL3, PLOD2, CXCL1, SPTBN1, RPLP2, EMC3, RPL27, SSBP4, HPR, TPP2, ANP32B, PIP5K1A, FOXP1,
PSMB1, AKAP8, FOS, SIGMAR1, TAGLN2, EIF2S3B, BST2, MRPL20, MANF, CDK11A, PDIA3, IGFBP6, MRPS28, HSD17B10, JTB, TUBA1C, ANKRD11, MAPK9, PPP2CA, CXCL3
